DCUN1D4 (Homo sapiens): relations recorded in MSigDB transcription factor motif sets

DCUN1D4 has its expression controlled by E4F1; ESRRA; FOXO4; LEF1; MYC; MYCN; RFX1; RORA; SP1; TCF3.